# detoxification of hydrogen peroxide

Organism: Macaca mulatta
Source: Gene Ontology annotations
Aspect: biological process
Evidence codes: IEA electronic annotation

Any process that reduces or removes the toxicity of hydrogen peroxide. These include transport of hydrogen peroxide away from sensitive areas and to compartments or complexes whose purpose is sequestration.

Genes annotated directly (1):
- PARK7 (Parkinsonism associated deglycase): involved in, IEA

Further genes annotated to more specific terms (1):
- CAT (catalase)

Identifier: GO:0061691
Parent terms: is a hydrogen peroxide metabolic process; is a detoxification of inorganic compound; part of response to hydrogen peroxide
Child terms with annotated genes: cellular detoxification of hydrogen peroxide (1)
